Organism: Mus musculus
Source: MSigDB 2026.2.Mm, Mammalian Phenotype Ontology

Members (58):
- Ltbp1 (latent transforming growth factor beta binding protein 1)
- Rpgrip1l (Rpgrip1-like)
- Adamts3 (ADAM metallopeptidase with thrombospondin type 1 motif 3)
- Fgfr1 (fibroblast growth factor receptor 1)
- Hoxa2 (homeobox A2)
- Nosip (nitric oxide synthase interacting protein)
- Gm5544 (predicted gene 5544)
- Otx2 (orthodenticle homeobox 2)
- Hmgxb3 (HMG box domain containing 3)
- Foxc1 (forkhead box C1)
- Ednra (endothelin receptor type A)
- Nsun2 (NOL1/NOP2/Sun domain family member 2)
- Cdon (cell adhesion associated, oncogene regulated)
- Dlx2 (distal-less homeobox 2)
- Brd2 (bromodomain containing 2)
- Prtg (protogenin)
- Morc2a (microrchidia 2A)
- Gli2 (GLI-Kruppel family member GLI2)
- Sh3pxd2a (SH3 and PX domains 2A)
- Chrd (chordin)
- Smg9 (SMG9 nonsense mediated mRNA decay factor)
- Bmper (BMP-binding endothelial regulator)
- Baiap2 (brain-specific angiogenesis inhibitor 1-associated protein 2)
- Mn1 (Mn1 proto-oncogene, transcriptional regulator)
- Foxn3 (forkhead box N3)
- Fgfr2 (fibroblast growth factor receptor 2)
- Tmem107 (transmembrane protein 107)
- Tcf7l2 (transcription factor 7 like 2, T cell specific, HMG box)
- Dyrk2 (dual-specificity tyrosine phosphorylation regulated kinase 2)
- Arl6 (ADP-ribosylation factor-like 6)
- Dlx5 (distal-less homeobox 5)
- Pdgfra (platelet derived growth factor receptor, alpha polypeptide)
- Gas2l2 (growth arrest-specific 2 like 2)
- Sp3 (trans-acting transcription factor 3)
- Ssr2 (signal sequence receptor, beta)
- Ltbp3 (latent transforming growth factor beta binding protein 3)
- Ptch1 (patched 1)
- Runx2 (runt related transcription factor 2)
- Disp1 (dispatched RND transporter family member 1)
- Trps1 (transcriptional repressor GATA binding 1)
- Fgfrl1 (fibroblast growth factor receptor-like 1)
- Eya1 (EYA transcriptional coactivator and phosphatase 1)
- Mir140 (microRNA 140)
- Zeb1 (zinc finger E-box binding homeobox 1)
- Gli3 (GLI-Kruppel family member GLI3)
- Apaf1 (apoptotic peptidase activating factor 1)
- Bmp7 (bone morphogenetic protein 7)
- Ski (ski proto-oncogene)
- Pkdcc (protein kinase domain containing, cytoplasmic)
- Nkx3-2 (NK3 homeobox 2)
- Dlx6 (distal-less homeobox 6)
- Crkl (Crk like proto-oncogene, adaptor protein)
- Memo1 (mediator of cell motility 1)
- Gas1 (growth arrest specific 1)
- Tbx1 (T-box 1)
- Foxc2 (forkhead box C2)
- Coro1c (coronin, actin binding protein 1C)
- Dhx35 (DEAH-box helicase 35)

Set: MP_ABNORMAL_BASISPHENOID_BONE_MORPHOLOGY
any structural anomaly of part of the base of the cranium between the basioccipital and the presphenoid, which usually ossifies separately in the embryo or in the young, and becomes a part of the sphenoid in the adult; in many animals it persists as a separate bone between the basioccipital bone and the presphenoidal bone
Exact source: MP:0000106
